# behavioral response to ethanol

Organism: Mus musculus
Source: Gene Ontology annotations
Aspect: biological process
Evidence codes: IBA biological aspect of ancestor; IEA electronic annotation; IMP mutant phenotype; ISO sequence orthology; ISS sequence or structural similarity

Any process that results in a change in the behavior of an organism as a result of an ethanol stimulus.

Genes annotated directly (13):
- Adh1 (alcohol dehydrogenase 1 (class I)): acts upstream of or within, IMP PMID:10358022
- Aldh2 (aldehyde dehydrogenase 2, mitochondrial): involved in, ISO
- Chrna7 (cholinergic receptor, nicotinic, alpha polypeptide 7): acts upstream of or within, IMP PMID:15489024
- Crhbp (corticotropin releasing hormone binding protein): involved in, ISS; IEA; ISO
- Crhr1 (corticotropin releasing hormone receptor 1): acts upstream of or within, IMP PMID:11988580 | involved in, IMP PMID:15001778
- Dbh (dopamine beta hydroxylase): acts upstream of or within, IMP PMID:10777779 | involved in, IBA
- Drd2 (dopamine receptor D2): acts upstream of or within, IMP PMID:11105945; IMP PMID:11166059; IMP PMID:12837020
- Eps8 (EGFR pathway substrate 8): acts upstream of or within, IMP PMID:17018287
- Gal (galanin and GMAP prepropeptide): involved in, ISO
- Oprl1 (opioid receptor-like 1): involved in, ISO
- Oprm1 (opioid receptor, mu 1): involved in, IEA; ISO
- Unc79 (unc-79 homolog): acts upstream of or within, IMP PMID:20714347
- Usp46 (ubiquitin specific peptidase 46): acts upstream of or within, IMP PMID:23472206

Genes annotated directly: involved in, ISO; IEA (4):
Fgf2 Hcrt Penk Pnoc

Identifier: GO:0048149
Synonyms: behavioural response to ethanol
Parent terms: is a adult behavior; part of response to ethanol
